Organism: Rattus norvegicus
Source: miEAA, GO Annotations mature

microRNAs (2):
rno-miR-132-3p, rno-miR-132-5p

microRNA set: negative regulation of interleukin-1 beta production (GO:0032691)
